# elongated vertebral column

Organism: Mus musculus
Source: Mouse Genome Informatics, Mammalian Phenotype annotations of single-gene genotypes

increased rostral-caudal length of the complete structure forming the rostral-caudal axis of the skeleton formed from the alternating segments of vertebra and intervertebral discs which support the spinal cord

Genes whose perturbation gives this phenotype (1):
- Npr3 (natriuretic peptide receptor 3): Npr3<m1Btlr>/Npr3<m1Btlr>

Identifier: MP:0008771
Synonyms: elongated spinal axis; elongated spinal column; increased vertebral column length; long spinal axis; long spinal column
Parent terms: is a abnormal vertebral column morphology
